Transcription factor: ZNF438 (zinc finger protein 438)
Species: Homo sapiens
Database: ChEA3 tissue library, heart
Content: genes co-expressed with the factor in samples of this tissue

Co-expressed genes (300):
STARD13, DENND6A, DUSP28, ZNF540, NMNAT1, GPHN, ANO5, DMAC2L, DCUN1D2, MRPL35, CRADD, LAIR1, LILRB4, MCCC1, PPP3CC, NDRG2, ZSCAN5A, FSD2, FAM204A, PTPRM, LYPLAL1, FLACC1, PTGR2, ATOSA, AKTIP,
ARHGEF37, GDE1, IGSF5, P2RX7, NXPE3, MS4A6A, HAVCR2, PGR, GFOD1, FHL1, KALRN, PTPN3, ICA1, CLEC2B, COX7B, PIP5K1B, SYNJ2BP, ITM2A, APIP, PDE4DIP, ADHFE1, RP11-568K15.1, FBXO31, CALM1, VSTM4,
COQ9, MSR1, AGK, PER3, NCKAP1L, SNAPC5, ITGA9, PRORSD1P, NDUFV2, KCNJ8, USP31, COQ10A, MMAA, DCTN6, COX20, RP11-195F19.5, CHN2, SMARCA2, DIS3L, PLA2G4C, SLC2A4, PDE2A, ASCC1, SLC9A9, TRIM7,
MIPEP, EHHADH, CCDC146, ZNF415, ARK2N, RNASE6, RAI2, GABARAPL1, EPM2A, HSPA12A, EEF2K, NSUN6, MAPDA, MAN2A2, CACNA2D3, ZC2HC1C, LPAR6, GPR34, PEX1, QTMAN, MYOM3, RASGEF1B, CH17-270A2.2, DNM1P46, PGAM2,
EFR3B, TIMM23B, NDUFAF5, PRKG1, HMCN2, SCAND2P, RAP1GAP2, GANC, PLA2G15, DNAJC27, TMEM144, ANO1, KIF1C, ZNF333, DYRK3, FMO2, CAVIN4, ZNF684, VIPR2, PRKAG2, CARINH, ZNF41, SYP, SLC25A16, APOBEC2,
ENSA, ACSM3, GK, GAB3, SETD9, ARIH2, C12orf60, GTPBP10, GPR137B, JAG2, EML1, MINDY1, CHEK2P2, KBTBD12, UMAD1, JAZF1, ZNF570, RAB28, MPEG1, ZNF563, PTPRB, CTD-2554C21.2, KIAA1614, VWF, RGS6,
KCNQ1, WHAMM, PRKN, CCDC32, WDTC1, UBOX5, NEURL1B, FBXO27, FRY, CCDC91, TBC1D8, ZNF727, ALG14, TMEM62, SSPN, ERAP1, GPNMB, SETMAR, LRP4, DHH, SCAPER, NLRC4, ZRANB1, ABCB4, AKAP13,
TPTE2P5, GIMAP6, ZNF717, DENND2B, SHF, ZNF181, MLYCD, ICAM2, PCTP, RALGPS1, ROBO4, CD180, ZNF573, FRMD5, CCR4, BEND7, GRIP2, CCM2L, BCLAF3, MRPS9, PGAP4, TRIM69, GATB, MIA2, IMP3,
COBL, TNFSF8, TASL, NLRC3, TTC39A, RPSAP16, GALNT18, RBKS, CD38, ENPP4, MARK1, EYA1, PXDNL, EYA4, MKKS, ASB11, LILRB2, FCGR2B, PTPN7, MRPL46, RP5-1021I20.4, NPAS2, CPT2, TRIM52, ADAP2,
ZNF790, LRRC37A5P, DOC2B, ZBED1, SYNM, EEF1DP3, MTUS1, CLCN4, INO80D, EOLA1, ANXA7, ZNF680, TXNRD2, ASB15, ZNF44, NOAZFP, CUL5, CCDC13, CASP1, STN1, GALNT16, ARRB1, PTPN22, IMPA1, CLMN,
CHL1, LMTK2, DECR1, PLB1, ZNF546, RASGRF2, FAM76A, ZNF554, LONP2, GCDH, FHOD3, FAM110B, ASAH1, NUDT13, U2AF1L4, ZNF32, MTRF1L, FAM220A, SLC25A12, SGCG, FOXN3, GIMAP5, INTS12, ACSM1, KCNN3,
TPH1, UBE2D4, MED11, ZNF25, RASA4, APOL3, CNGB3, MTMR10, SLC13A4, RP11-572F4.1, NDUFS1, TMEM9B, OPLAH, ODAD1, CROCC2, PGM5, RP11-159D12.5, HDX, OMD, PPIE, TARS3, TMEM252, KCNJ12, SETD3, CWC15
